DCAKD (Homo sapiens): relations recorded in curated interaction databases

DCAKD interacts with ADGRG5 (IntAct/BioGRID) [PMID 28514442]; ADIPOR2 (BioGRID) [PMID 35993436]; APBB1 (IntAct/BioGRID) [PMID 28514442, 33961781]; C3orf52 (BioGRID) [PMID 33961781]; CANX (BioGRID) [PMID 35271311]; CCDC47 (BioGRID) [PMID 35271311]; CCT8L2 (BioGRID) [PMID 33961781]; CFTR (IntAct) [PMID 36012204]; CHRNA7 (BioGRID) [PMID 33961781]; CLPP (BioGRID) [PMID 31056398]; COMT (IntAct/BioGRID) [PMID 27173435]; COQ9 (BioGRID) [PMID 27499296]; CRLF2 (BioGRID) [PMID 33961781]; CTXN1 (BioGRID) [PMID 33961781]; CYP26B1 (BioGRID) [PMID 33961781]; DLK1 (IntAct/BioGRID) [PMID 26186194, 28514442, 33961781]; DUSP22 (BioGRID) [PMID 27432908]; EEF1AKMT3 (BioGRID) [PMID 33961781]; ELAVL1 (BioGRID) [PMID 19322201]; ENTPD2 (BioGRID) [PMID 33961781]; ENTREP1 (BioGRID) [PMID 26186194]; ESYT1 (IntAct/BioGRID) [PMID 27173435]; EVA1B (BioGRID) [PMID 33961781]; FCER1A (BioGRID) [PMID 33961781]; FOXS1 (IntAct/BioGRID) [PMID 25609649].
DCAKD interacts with FTL (BioGRID) [PMID 33961781]; HCCS (IntAct/BioGRID) [PMID 27173435]; HLA-G (BioGRID) [PMID 33961781]; HNRNPL (BioGRID) [PMID 28611215]; HSCB (IntAct/BioGRID) [PMID 28380382]; IL22RA1 (BioGRID) [PMID 33961781]; IL4R (IntAct/BioGRID) [PMID 28514442]; IMPDH1 (IntAct/BioGRID) [PMID 28514442, 33961781]; INSRR (BioGRID) [PMID 33961781]; ITFG1 (BioGRID) [PMID 25437307]; KCNA2 (BioGRID) [PMID 33961781]; KCNG4 (BioGRID) [PMID 33961781]; LMBR1L (BioGRID) [PMID 31073040]; LRRK2 (IntAct) [PMID 31046837]; MAD2L2 (BioGRID) [PMID 30022168]; MCM2 (BioGRID) [PMID 25963833]; MCOLN3 (IntAct/BioGRID) [PMID 26186194, 28514442, 33961781]; NSDHL (BioGRID) [PMID 35271311]; OR1M1 (BioGRID) [PMID 33961781]; OR2M7 (BioGRID) [PMID 33961781]; OR6T1 (BioGRID) [PMID 33961781]; OTULINL (BioGRID) [PMID 31056421]; PCDH10 (BioGRID) [PMID 33961781]; PEX19 (BioGRID) [PMID 33961781]; PIGH (BioGRID) [PMID 33961781].
DCAKD interacts with PIPSL (BioGRID) [PMID 33961781]; PLPPR4 (BioGRID) [PMID 33961781]; POMK (IntAct/BioGRID) [PMID 32707033]; PRKN (BioGRID) [PMID 35256949]; PTPN5 (IntAct/BioGRID) [PMID 27880917]; RDH11 (IntAct/BioGRID) [PMID 27173435]; SHISA3 (BioGRID) [PMID 33961781]; SIDT2 (BioGRID) [PMID 33961781]; SLC26A1 (BioGRID) [PMID 33961781]; SLC30A2 (BioGRID) [PMID 33961781]; SRPRB (IntAct/BioGRID) [PMID 26186194, 28514442]; TGOLN2 (BioGRID) [PMID 35696571]; TLCD3A (BioGRID) [PMID 33961781]; TM2D3 (BioGRID) [PMID 33961781]; TMEM106A (BioGRID) [PMID 33961781]; TMEM169 (BioGRID) [PMID 33961781]; TMEM204 (BioGRID) [PMID 33961781]; TMEM9B (IntAct/BioGRID) [PMID 28514442, 33961781]; TMPRSS3 (IntAct/BioGRID) [PMID 28514442, 33961781]; TMX1 (IntAct/BioGRID) [PMID 27173435]; TRIM67 (BioGRID) [PMID 36215168]; TTYH1 (BioGRID) [PMID 33961781]; UBC (BioGRID) [PMID 16196087]; UNC93B1 (IntAct/BioGRID) [PMID 30833792]; UST (IntAct/BioGRID) [PMID 28514442, 33961781].
DCAKD interacts with ZDHHC12 (BioGRID) [PMID 33961781].